Organism: Homo sapiens
Source: DisGeNET, curated associations
Class: Neoplastic Process

Associated genes (40):
- ATM (ATM serine/threonine kinase): score 0.90; CGI, GENOMICS_ENGLAND; 1 papers
- PRF1 (perforin 1): score 0.62; CGI, GENOMICS_ENGLAND; 0 papers
- BLM (BLM RecQ like helicase): score 0.61; CGI, GENOMICS_ENGLAND; 1 papers
- WAS (WASP actin nucleation promoting factor): score 0.61; CGI, GENOMICS_ENGLAND; 1 papers
- BCL2 (BCL2 apoptosis regulator): score 0.50; CGI; 0 papers
- CDKN2A (cyclin dependent kinase inhibitor 2A): score 0.50; CTD; 1 papers
- EZH2 (enhancer of zeste 2 polycomb repressive complex 2 subunit): score 0.50; CGI; 0 papers
- MYD88 (MYD88 innate immune signal transduction adaptor): score 0.50; CGI; 0 papers
- PTEN (phosphatase and tensin homolog): score 0.50; CTD; 1 papers
- MLH1 (mutL homolog 1): score 0.49; CTD; 1 papers
- SH2D1A (SH2 domain containing 1A): score 0.47; GENOMICS_ENGLAND; 0 papers
- KRAS (KRas proto-oncogene, GTPase): score 0.44; CTD; 1 papers
- LIG4 (DNA ligase 4): score 0.42; GENOMICS_ENGLAND; 1 papers
- NRAS (NRAS proto-oncogene, GTPase): score 0.41; CTD; 1 papers
- FAS (Fas cell surface death receptor): score 0.40; GENOMICS_ENGLAND; 0 papers
- CDKN2B (cyclin dependent kinase inhibitor 2B): score 0.40; CTD; 1 papers
- NOTCH1 (notch receptor 1): score 0.40; CTD; 1 papers
- CD274 (CD274 molecule): score 0.40; CTD; 1 papers
- CDK4 (cyclin dependent kinase 4): score 0.39; CGI; 0 papers
- MTHFR (methylenetetrahydrofolate reductase): score 0.39; CTD; 1 papers
- BRAF (B-Raf proto-oncogene, serine/threonine kinase): score 0.37; GENOMICS_ENGLAND; 0 papers
- TNFAIP3 (TNF alpha induced protein 3): score 0.36; CGI; 0 papers
- RHOA (ras homolog family member A): score 0.34; CGI; 0 papers
- JAK3 (Janus kinase 3): score 0.34; CGI; 0 papers
- NOTCH2 (notch receptor 2): score 0.34; CGI; 0 papers
- SOCS1 (suppressor of cytokine signaling 1): score 0.34; CGI; 0 papers
- IKZF1 (IKAROS family zinc finger 1): score 0.34; CTD; 1 papers
- MTR (5-methyltetrahydrofolate-homocysteine methyltransferase): score 0.33; CTD; 1 papers
- BCL11B (BCL11 transcription factor B): score 0.33; CTD; 1 papers
- EPHX1 (epoxide hydrolase 1): score 0.32; CTD; 1 papers
- PON1 (paraoxonase 1): score 0.32; CTD; 1 papers
- CDK6 (cyclin dependent kinase 6): score 0.31; CGI; 0 papers
- OGG1 (8-oxoguanine DNA glycosylase): score 0.31; CTD; 1 papers
- MAD1L1 (mitotic arrest deficient 1 like 1): score 0.31; CGI; 0 papers
- MIR143 (microRNA 143): score 0.31; CTD; 1 papers
- CSF3R (colony stimulating factor 3 receptor): score 0.30; CGI; 0 papers
- PTGER4 (prostaglandin E receptor 4): score 0.30; CTD; 1 papers
- TWF1 (twinfilin actin binding protein 1): score 0.30; CTD; 1 papers
- RAC2 (Rac family small GTPase 2): score 0.30; CTD; 1 papers
- DOCK8 (dedicator of cytokinesis 8): score 0.30; GENOMICS_ENGLAND; 0 papers

Disease: Lymphoma
UMLS: C0024299
